Organism: Homo sapiens
Source: ChEA3 tissue library, upper GI
Content: genes co-expressed with the factor in samples of this tissue

Co-expressed genes (300):
HSPE1P13, NIFKP6, AC005488.11, RP11-111A24.2, CENPIP1, RP11-143E21.1, RP11-927P21.12, TGIF1P1, RP11-398A8.1, COL4A3, FABP5P3, RP13-279N23.2, SMG1P6, RPL3P10, AC074367.1, PLEKHM1P1, DEFB109A, CCT6P2, CPNE6, SPDYE5, CCND3P1, RPSAP31, CCDC83, LYRM1, RTN4RL2,
AP000304.12, CENPN, SUV39H1, FNDC11, SMPDL3B, RUMY1, CLEC5A, ZBTB45, RP11-87C12.2, TUBA1C, CTD-2083E4.5, BUB1, MSMB, FADD, SLC9C1, AC006014.8, ANG, ALG10, STAC3, RPL23AP18, CTC-471F3.5, ZSCAN16, RXRG, POLDIP2, RPS12P21,
HMGB3P20, BDKRB2, PIGHP1, RAB27B, AC092835.2, ACTN3, ZBTB45P2, MTFR2, AC092570.3, RP11-690G19.4, PHB1P9, RIOX1, AC093616.4, FCRL3, AC068279.3, C1QTNF3-AMACR, RP1-97D16.1, RPL23AP64, HCG4P7, GPD1, SPDYE2, MAZ, CD101, SPOPL, DBIL5P2,
GUSBP6, ZNF808, CLCP1, ACTG1P10, MTHFD1P1, SLC17A9, CICP16, CCNQ, CPSF1P1, KCNJ4, AC098826.5, NDUFV2P1, RP11-274B21.2, ANKRD18EP, TBC1D3B, RMDN3, RBAK-RBAKDN, IL9RP3, RP5-1065J22.4, PDPK2P, GAPDHS, RP11-27I1.4, FAM151A, MAPKBP1, AC093724.2,
AL589743.1, E2F4, ZBTB32, IFNWP19, CTC-459F4.6, PZP2P, TMEM61, NME1-NME2, CYP27B1, NBEAP3, FAM91A3P, MDC1, MYH7, GNPNAT1, ACTG1P3, RP11-77K12.5, CYP19A1, SPDYE2B, KRT8P46, LA16C-60H5.7, CSAG3, MYLK2, NLRP3P1, FDPSP7, KDM4A,
RSU1P3, TRIM17, SPPL2A, LRRC37A15P, PKD1L3, ULK4P2, KRT18P7, HPD, UBE2L2, TUBA3D, HNRNPA1P7, CKS1BP3, BMS1P3, GTF2IP14, SPTLC1P1, RP11-618P13.1, TTN, IGHE, CDRT15P1, ZNF438, ZNF705EP, HMGN2P28, UHRF2P1, AC243587.1, HMGN2P5,
XXBAC-BPG181B23.6, RP11-508N22.9, CTD-2331H12.5, RP11-495P10.10, RNF2P1, RP11-404P21.9, FKBP4, TP53TG3D, RP11-522B15.6, CTB-75G16.1, CDRT15, ADAD2, LDHAL6B, CACNA1S, DUXAP8, RP11-262H14.11, KCNK7, RP3-465N24.5, CYP4F2, AC130709.1, OR2C3, SPDYE18, ZBTB45P1, PRSS51, RP11-572F4.1,
ALG1L2, PYY2, RP11-73B2.6, NBPF7P, KRT8P47, CSAG1, AC012501.3, AC010547.9, RP11-50E11.2, RP11-10K17.3, RP11-496I2.5, VWFP1, CICP4, ZNF550, RPL23AP1, AC027682.1, GCSHP3, FAM91A1, RP11-723O4.3, FGL1, RP11-274B21.13, CHRM1, MYBPC1, PCBP2, FAM25A,
CSPG4P11, RNY4P13, RP11-106M3.2, RP11-23J9.7, TOMM40L, CEACAM20, NR2E3, PCBP2P1, TIRAP, TSSK1B, RP11-55J15.2, KRT18P60, RP5-1173I20.1, SAA1, RBBP4P2, RP11-343C2.9, WHR1B, AP002884.2, RP11-157L3.6, GPR78, ANKRD20A17P, RP1-172H20.4, CTC-250P20.2, UBE2L4, NT5E,
NT5C1B, FAM25BP, MRPS6P2, RNASE7, CYP4F25P, RP11-454P7.3, HMCN2, CYP4F23P, OS9, AGAP13P, BEND3P3, RP11-192N10.2, RP11-392E22.5, HSD3BP5, FAM25C, TTC36, TUBA3E, HTR3E, RP11-402G3.3, SIGLEC6, SMARCE1P6, TMSB4XP6, RP11-119F19.4, RAB40AL, H2BP1,
IMPA1P1, OR6E1P, PCED1B, EIF4BP2, ARHGEF25, RP11-690I21.3, AL450992.6, ARIH2, RP11-346M5.1, RP11-69H7.2, HSD3B1, OR5BK1P, SNX18P26, RP11-885B4.2, IGHGP, FAM90A12, CATSPERZ, BMS1P7, RP11-84A14.6, AC007389.1, SAA2-SAA4, ENPP7P4, SERTM2, AC004381.8, SAA4,
HCG22, CH17-478G19.2, ANTXRLP1, RP11-100G15.12, CTD-2547E10.6, HNRNPU, RP11-403F21.4, TSSK2, SLC6A21P, ADAM21, AC010642.2, CPO, RHOQP1, RP11-141C7.5, DUXAP9, DPPA2P4, IFITM4P, SFTA3, REG3G, TRBV27, ORM1, GPR79P, OR8T1P, IGKJ4, MED28P7

Transcription factor: LHX4 (LIM homeobox 4)
